Gene list: mmu-miR-667
Species: Mus musculus
Database: Enrichr library TargetScan microRNA 2017
Set type: predicted targets of a microRNA
Resource: http://www.targetscan.org/

Genes (1770):
IL26, Rapgef3, Nfyb, Abr, Myog, Kcne1, Zfp148, Phf13, Eif4a3, Tceal6, Rnf8, Zfp592, Cyp26a1, Sp8, TVP23C, Mapk6, Samd10, Map7d3, Olfml2a, Fbxl20, Tsn, Gata6, Entpd3, Pnmt, Man2a2,
Creg2, Zcchc24, Gusb, Ptpre, Bmp3, Rac2, Tmem86a, Vtcn1, Cmtm6, Tmem106b, Lrrc40, Utp25, Scnn1g, Prdm15, Slc38a5, Unc13a, Sigirr, Fam163a, Rprd2, Gas7, Taf1b, Rab3d, Erbb4, Adarb1, Ap3d1,
Ezr, Elavl3, Fkbp9, C1ORF43, Hoxd8, Sypl2, Sox21, Mtmr10, Tab3, Tnn, KIAA1211, Elfn2, Rflnb, Bmp2k, St6galnac6, Rgmb, Stxbp1, Ube2r2, Tax1bp1, Tlx1, Crk, Ablim2, Mrtfb, Celf1, Kif14,
Coa5, Ttc39c, Foxp1, Prkg2, Tent4b, Tmem43, N4bp1, Ralbp1, Gsg1, Kctd2, Cpeb2, Dhcr7, Spin4, Plp1, Zkscan3, Rcc2, Slc6a6, Cald1, Baalc, Pdss2, Adgrl1, Jakmip2, Mcl1, Fgfr2, Ctc1,
Pdlim5, Rc3h1, Smad2, Efr3b, Rps6kb1, Slc11a2, Fam219a, Ankrd50, Erc1, Agps, Kctd20, Nifk, Tor1aip2, Cdc25b, Ypel2, Matn2, Pdgfd, Sez6l, Ndfip1, Pdzd7, Raf1, Pate4, Zbtb21, Gdap2, Synpo2,
Trpm3, Pdgfb, Slc24a4, Tspan9, Tmem164, Olfm1, Uba5, C1ORF115, Ip6k3, Amer1, Sytl4, Senp6, Ildr2, Rdh11, Plekho2, B3gnt7, Zbtb38, Pnma3, ZNF469, Cpeb4, Mllt3, L2hgdh, Nmt1, Ppp2r2b, Tmem240,
Cdkn1a, Ace, KIAA0355, Ccdc117, Stn1, Frs2, Pax6, C21ORF62, Samd4, Rxra, Tbc1d9b, Pyroxd2, Sbf1, Lama2, Nrg1, Mdm4, Ppp2r5c, Epm2a, Scfd2, Ebf4, Cgnl1, Ferry3, Dennd1b, Ror2, Rora, Boll,
Plxna2, Map4k4, Senp2, Bmpr1b, Ago1, Cables2, Rnf224, Trak1, Kprp, Trim58, SLC2A4RG, Secisbp2l, Sik1, Zdhhc7, Uevld, Prkcg, Snx10, Nwd2, Cdk14, Ulk1, Vmp1, Creld1, Cramp1, Tceal3, Vps53,
Wdr1, Rab11fip2, Ttyh2, Gsg1l, Aff3, Plekhg1, Spin1, Ppt1, Dclk1, Adnp2, Grhl1, Nfix, Adcy2, Arpc4, Cdk3, Galnt10, Sik3, Prdm16, Pdhb, Ints5, Hdhd3, Akr7a5, Rps6ka6, Eml1, Akirin1,
Usp31, Rab24, Lbh, Dab2ip, Sdc3, Bicd2, Marveld1, Nbea, Dynll2, Mafg, Podnl1, Srl, Exoc5, Tut7, Gclm, Rassf10, Rbm15b, Set, Airim, Ehd2, Commd7, Brd3, Acvr1b, Mblac2, Ccdc150,
Sh3pxd2a, U2surp, Axin1, Lmx1b, Lin28b, Sh3tc2, Dock9, Api5, Ppp2r2c, Mrpl3, Usp8, Rab33a, APCDD1L, Slc4a7, Lzts1, C8ORF58, Zfyve27, Mgat2, Ankrd33b, Lmln, Opcml, Anxa5, Zbtb18, ST20-MTHFS, Dnmbp,
Strbp, Nfia, Xkr6, Ppp1r11, Fam76b, Nr1d2, Mrgbp, Gtpbp10, Ebf1, Ppcdc, Coq9, Rpp14, Stmn3, Cyb561d1, Exd2, Celsr1, Raph1, Tspan18, Tmem174, Fgd4, Amdhd1, Serpina10, Nav3, TCEAL2, Scpep1,
Samd8, Gfra1, Atp5mg, Pgbd5, Fndc3b, Ophn1, Atp5mc3, Arrdc2, Cpd, Upp2, TMED7-TICAM2, Myef2, Hipk1, Cxcl1, Adgrf5, Mysm1, Smim24, Nr5a2, Csf3r, Adamts17, Dcp1a, Tkfc, Ube4a, Tiam1, Ctdsp2,
Cyp20a1, Mynn, P2ry2, Klf16, Stat1, Dhdds, Marchf2, Irx2, Six2, KIAA0368, Epg5, Smg6, Gad2, Slc1a7, Pdk4, Fgf7, Gprin1, Rgs7, Oaf, Psapl1, Afdn, Itpkc, Hapln4, Gsk3b, Lclat1,
Serpinh1, Psma8, Vps39, Fbxo21, Megf10, Mid2, C1ORF21, Tmem127, SERPINA4, Jph2, Hbs1l, Cnst, Efr3a, Txlna, Calcrl, Ptprj, Lrrc24, Zfp219, Prxl2b, Sele, Nat9, Sprtn, C14ORF37, Hook3, Txndc5,
Gcnt4, Ddr2, Sys1, Higd1a, Cdc6, Csad, Atp11a, Nfkb1, C19ORF47, Nhlrc4, Chst3, Iqck, Gjd3, Arnt2, Setd7, Fbxo32, KIAA1147, Far1, Mfap3, Plekhg5, Rhou, Adam9, Mtcl3, Dicer1, Gnal,
ZNF644, C8ORF46, Wdr20, Ccr1, Bach2, Psmd3, Stk17b, Kndc1, Atxn3, Psmg4, Dvl3, Zpld1, Ppm1f, Slc35a4, Rad18, Kif11, Trim29, Slain2, Ralgapa2, Actr2, Tnfrsf12a, Slc7a11, Helz, Sh3bgrl2, Cby1,
Rph3al, Dido1, Gigyf1, Ncs1, Bmp8b, Ppfia2, Lgr4, Taf9b, Srsf6, Cdc42bpa, Cadm3, Jun, Hnf1a, Xpot, Kcna6, Cpne5, C16ORF70, C5ORF22, Clic5, Atosb, Chmp2b, Cxcr1, Limk2, Setd2, Zzef1,
F2r, Ccdc149, Prr14l, Gpat4, Lmod3, Ap1s3, Cux1, Lmbr1, Pml, Slc45a3, Uba3, Kcnc1, Fam171a1, G2e3, Mthfs, Slc7a5, Baz2b, Clpsl2, Prdm12, Sulf2, Polr1d, Thrb, Dedd2, Arfgap2, Dmrtb1,
Ldlrad4, Depdc5, Aldh3b1, C1ORF226, Phf23, Usp36, Acan, Slc6a15, Tmbim6, Pcyox1, Kdm7a, Necap2, Impa1, Hoxd1, C1ORF116, Foxo1, Sar1a, Tns2, Cdcp2, Cacna1c, Marco, Tdrp, Mapk9, Cyb5r2, Syngr3,
Otud6b, Steap3, Spata6, Pex14, Phf21a, Ube2g2, Zbtb20, Pithd1, Ptger3, C2cd5, Mbp, Lpp, Ano5, Lats2, Amigo2, Rab6a, Agap1, Cast, Tmem121b, Tfap2b, Emb, Bet1l, Tead1, Acvr1c, H6pd,
St6gal2, Endou, Marchf9, Ociad1, Cd274, Peli1, Snca, Gria2, Tgfbr2, Ddx21, Hic1, Pdp1, Ppp2r5a, Sdc2, Mettl8, Msl2, Tmtc1, Gzf1, Plcb4, Fkbp4, Pgp, Pgpep1, Fbxw8, Uqcrq, Napb, Mrc2,
Pdlim4, Syt2, C11ORF45, HLA-DOA, Slc1a2, Trim66, Rcc1, Golph3, Hs3st5, Klhl3, Pde4b, Btbd7, Pfn2, Sec63, Tmem87a, Arrb1, Coro7, Pkp1, Ticam2, Adgrl3, Bcat1, Mctp2, Kcnj3, Cytl1, Pde5a,
Tmtc3, Fktn, Fcrla, Slc38a10, Rtl5, Pan3, Brf2, Zfp488, TCEAL4, Sptlc2, Pcgf5, Arhgap42, Ube2k, Fhdc1, Itgax, Ncoa3, Nfasc, Katnbl1, Barx1, Slc24a2, Fbxo36, Chrm1, Ncstn, Dpy19l2, Gimap4,
Usp35, Tpd52l2, Map6, Podxl, Snap25, Atxn7, Sav1, Sema6d, Nipal3, Repin1, Trim9, Cbx2, Dpp9, Slc7a1, C6ORF222, Pprc1, Ca3, Egln1, Zmynd8, Degs1, Pik3r6, Gpat3, Tada2b, Tspan17, Nek6,
Unkl, Tmem132b, C17ORF107, Fam219b, Acap2, Ggt6, Dnajc27, Pdlim2, Acvr2a, B4galt1, LINC01600, Phlda1, Efna5, Arl2, Sdc4, C2cd3, Atg9b, Mip, Acvr2b, Ifnar2, Ptpru, Tasp1, Prnd, Gid8, Atp2c1,
Kcnk6, Raver1, Lamc3, Atf3, Gdap1l1, Nhsl1, Ino80d, Bloc1s6, Kazn, Mturn, Mtmr12, Gpx8, Fam53c, Myzap, Rnf181, Pak2, Tmem50a, Opalin, Arhgef9, Fga, Pcbp3, Acer2, Flrt2, Cntrl, Klf13,
Casp14, Gfpt1, Tex2, Sfmbt2, Cavin4, Fgfr1, C6ORF223, Tmem52b, Lrig2, Kcnq4, Gtf2e2, Uba6, Shisa6, A1cf, Kbtbd12, Atad1, Fgfr3, Tnpo2, Larp4, En2, Usp28, Tango6, Iqsec3, Cutc, Zfp516,
Rnf5, Garem2, Sftpc, Fam20c, Ces1g, Nhlrc1, Ikzf2, Vamp4, Krit1, Cd99l2, Kpna6, Sntb2, Nt5dc3, Med21, Aqp11, Fbxo28, Map2, Srgap3, Znrf2, Pnisr, Aak1, Ubr2, Adora1, Mocs1, Cd28,
Cldn19, Nhlrc3, Lrp2, Pofut1, Thap3, Pds5b, Syt12, Pgr, Ube2g1, Cav1, C1ORF174, Sorl1, Shc4, Ctxn3, Slc26a2, Ninl, Rmdn3, Tceal5, Sertm1, Uxs1, Gnb1l, Mxd4, Cdc42ep2, Adamts2, Pcolce2,
Tnks, Arfgef2, Mboat1, Disc1, Dtl, Psd3, Colgalt1, Bnip3l, Elac2, Atp7a, Lgsn, Foxm1, S100z, Map3k3, Stk35, Osgin2, Ptafr, LINC00598, Strip1, Phtf1, Crispld2, Mmp16, Nsd3, 2900026A02Rik, Ahr,
Prkca, Dusp6, Sdk2, Ubtd2, Nampt, Jph1, Jade3, Slc9a8, Nrep, Gns, Rab11fip4, Rabif, Dst, Vps54, C1ORF131, Crebrf, Mvb12b, B4galt5, Itga10, Arhgef37, Phf2, Rdx, C19ORF44, Pde10a, Gtf2i,
C1ORF74, Hoxa10, Smchd1, Gnaz, Ube2ql1, Med22, Yaf2, Rassf2, Zbtb39, Pdlim3, Tsc1, Tpst1, Pdcd4, Sars2, Chst15, Klhl26, Ccdc85c, Hsd17b12, Gabrb3, Drp2, Bmp8a, Nxf1, Add2, Sftpa1, Akt3,
Smg1, St7l, Dpysl5, Tfdp2, Tmem25, Fhip1a, Slc39a11, Htt, Adi1, Nr2c2, Tardbp, Sptbn1, Vipr2, Mgarp, Bptf, Zhx3, Rasl10b, Rab22a, Zbtb7c, Ip6k2, Dync1i2, L3mbtl3, Lzic, Pex26, Dlgap2,
Rps6ka3, Prkar1a, Srsf10, Erich3, Ankrd13c, Itgb8, Spp1, Atg13, Fa2h, Glg1, Rom1, Chmp1a, Rabgap1, Nsmf, Vopp1, Dph6, Calcoco1, Cldn16, Dusp4, Csnk1g2, Epha10, Lancl1, Nrbp2, Ankrd34c, Igsf11,
Lrrtm4, ZNF192P1, Stard3, Desi2, Chrna4, Etf1, Vwa8, Stk25, Smarcd1, Egln2, Krt34, Btbd17, Ikzf1, Tenm4, Cdh6, Camk2b, Ctr9, Igsf3, Atg4c, Sufu, Tmem47, Amot, Itgb3, Ccdc28a, Smg9,
Gpatch2l, Tsen54, Nadk2, TDRD10, St8sia2, Sox6, Ahsa2, Vti1a, Kif3c, Zbtb2, Sh3rf3, C10ORF99, Mecr, Prps2, Slc35a2, Hs2st1, Mapk4, Mcts1, Scn5a, Lep, Ripk4, Dtx4, Cdc14b, Rab3gap1, Serp1,
Ebf3, Lrrc47, Acaca, Chn2, LINC01565, Gins4, Tagln, Peli2, Atg2b, Dnajb3, Csnk1g1, Tbc1d5, Asxl2, Rfx3, Tmem151b, Tbc1d20, Plxna4, Prrg2, Rad51b, KIAA0408, Uggt1, Golm2, Il10ra, Zfp580, Cnot6l,
Neurod6, Golga3, Glyctk, Thsd7a, Dgke, Lrsam1, Ralgps1, Dock7, Cdk6, Tifa, Hspe1, Hsph1, Fam3a, Pgap1, Tpcn2, Atp2b2, Adat1, Slc36a3, Synpo2l, Rgs7bp, Slc28a3, Tbc1d24, Bex1, Tmprss3, Prickle2,
Dgkd, Ppargc1a, Stx3, Ubac1, Gtf2a2, Ak4, Tnfsf11, Csgalnact2, Atp6v0a4, Gfral, Mat2a, Oprk1, Ctxn2, Mal2, Arl15, Kbtbd13, ZNF558, Ddx19a, Otud3, Smcr8, Ints6, Shc3, Pax8, Grip2, Lrrc69,
Slc30a10, Slc22a23, CES3, Slc26a4, Zc3h4, Rasal3, Zcchc14, Glra2, Cnot6, Impact, Acsbg1, Psmb2, Dpp10, Zfp704, Tbx15, Zbed4, Ethe1, Medag, Polk, Extl3, Hapln1, E2f2, Dok7, Des, Mefv,
Lrba, Racgap1, Gxylt1, Eif4h, Tpsab1, Nsfl1c, Wdr7, Pxmp2, Parp11, Rag1, Tmed4, Pou2f2, Traf3, Mn1, Osbpl2, Abcc5, C9ORF47, Inpp5a, Sv2b, Pnpla5, Per3, Atp6v1e2, Il1r1, Mbnl3, Mapk1,
Ubiad1, Map1b, Lif, Lifr, Slc25a44, Kdelr2, Arhgef6, THAP9, Nalf2, Slc17a8, Spcs3, Ndufa10, Fam241a, Ppil2, Zmym3, Abcg4, Gga2, Tom1, Kdm5b, Dcdc2a, Desi1, Tpcn1, Cadm1, Lgi4, Hey1, Agpat3,
Arsb, Slc38a9, Tnfaip1, Eeig1, Klhl24, Fam3c, Il21r, Timp3, Tbkbp1, Zkscan8, Efnb3, Saxo6, Apcdd1, Cltc, Vegfa, Tgoln2, Cdkn2b, Cyb5b, Scn3b, Foxn3, Cmc4, Sltm, Lox, Trib1, Trim45,
Stard8, Ccni, Wdr48, Prmt6, Ccdc93, Polr1b, Slc5a6, Nfam1, Tmem268, Slc30a6, Galnt12, Slc35a1, Mrps34, Onecut2, Mob2, Rasa4, Mapk14, Traf6, Rasgrp1, Dennd4c, Slc13a3, Sub1, Kif1a, Atp6v1c1, Slc26a11,
Rbm33, Zfp217, Plbd2, Vipr1, Klf10, Sh3pxd2b, Susd6, Usp46, Adar, Il1rn, Wscd1, Zfp652, Fstl1, Mkks, Tbl1xr1, Vps37a, Scly, Tead4, Amotl1, Mecp2, Eif4e3, Pomt1, Runx1, Arl3, Naa15,
Tead3, Tnni1, C17ORF58, Slc4a8, Taf8, Sfxn3, Cacnb4, Cass4, Kmt5b, F13a1, Slc25a10, Cxcl13, Tanc2, Bmp1, Ccdc174, SNHG28, Rab27b, Poldip3, Cacna2d2, Atp11c, Tfcp2l1, Jph4, Lypd3, Agpat4, Sorbs2,
Mogs, Lrp6, Pdk3, Mcf2l, Tmem63c, Nagk, Tns1, Fzd4, Ldlrad2, Cdc42se2, Oaz2, Ext2, Gde1, Armc7, Zdhhc21, Rragb, Ptar1, Akt2, Ctdsp1, Wee1, Antxr1, Coro2b, Zfp346, Fbln7, CTAGE1,
Nmnat2, Rhoq, Fbxo45, Sco1, Fam178b, Shisa7, Trerf1, Add3, Cox10, Pcgf6, Zxdc, Khnyn, Thrsp, Calm1, Orc2, Insr, Gm50487, Ppp1r16b, Psme3, Gda, Foxk1, Tia1, Trim37, Gnl1, Znfx1,
Zswim5, Cptp, Lta, Zfhx3, Tet2, Unc119, Vamp3, Pdcd6ip, Creb3l2, Csrnp2, Vav3, Ndrg2, Med12l, Gorasp2, Atp13a3, Fam117b, RNASE7, Fam221b, Pigh, Mctp1, Zfp451, Prelid2, Dpyd, C16ORF54, Eif5,
Insl6, Ubqln1, Tex22, Cnot4, Rtn4rl1, Ica1, LRP5L, Vwa3a, Espnl, Cyp2s1, Plcxd3, Bag4, Ppp1r3c, Cnih3, Scn3a, Kdm6a, Qrsl1, Recql4, Nicn1, C5ORF15, Maf, Trp53inp2, Maml3, Uhrf1, Ncam1,
Brf1, Cdon, C1ORF216, Zmat3, Ppp6r1, Ciao1, Setd4, Hhla1, Atg14, Rims4, Gan, Col4a2, Mrpl18, Runx3, Cdc42se1, Sprr3, C7ORF73, Clstn3, Rab9b, Chst14, Baiap2, Sike1, Plcl1, KLLN, Tex261,
Crebzf, Gpc1, Dexi, Cst11, Hnrnpa2b1, Jade2, Nmt2, PRR34, Gdf7, Zfp507, Fgf3, Stk24, She, Gabbr2, Kcnn3, Prrg4, Manea, Ears2, H2ax, Krabd3, Fyco1, Rufy3, Upf3b, Scn2b, Tmem235, Prickle1,
Arcn1, Marchf8, Map3k1, Slc16a2, Crtc1, Lrrc8d, Npm2, Cyld, Slc5a3, Nrsn1, Rnf144a, Ubfd1, Masp1, Smyd1, Sgcd, Ivd, Sox9, Ublcp1, Mdh1b, Tmem154, Arap2, Wdr72, Rps6kc1, Txk, Wwp2,
Ube2n, NOTCH2NL, Zbtb46, C15ORF56, Atad3a, Psmd7, Cripto, Ereg, Chic1, Slc2a2, Upf2, Abhd13, Mal, Aqp4, Slc2a13, Srsf1, HLA-DMA, Slc25a45, Col4a6, Gk, SP140L, Tet3, Aifm2, Tcta, Tpsb2,
Pde3b, Pgrmc1, Cdk5r1, Dlc1, Egln3, Nrcam, Uty, Pura, Nr2f6, Zbtb34, Tpmt, Smg7, Ccng2, Ambra1, Il24, Vwa1, Sting1, Sf3b3, Rock2, Kcnj15, Sema3g, Bak1, Zc3h13, C6ORF106, Mterf4,
Tal1, Chd6, Snapc1, Trmt10b, Ddx3x, Cux2, Tceanc2, Drc1, Aff4, Atxn7l3, Purb, Ppargc1b, Pdk1, Zfp608, Pdxk, Rnf38, Cdadc1, Rcor3, Fcrl5, Msrb3, Zscan22, Trip11, Trim33, Slc30a7, Ddhd1,
Mb21d2, Habp2, Cd209a, Phf21b, Nkd1, Mrps10, Foxd2, Gabrb2, Cemip, Rab11fip5, Map3k13, Ptbp2, Slc25a22, Cep89, Ifitm10, Rnf144b, Hbp1, Arhgap29, Zbtb4, Tmem63a, Six5, Sack1a, Creb5, Dlst, Pacrg,
Snx27, Bclaf3, Sec61a1, Zfp710, Bahd1, Ankle1, Dcc, Syce1l, Prom1, Cdca7l, Adamts16, Slc38a12, Xpnpep3, Cpped1, ZNF275, E2f3, Ints9, Ddx31, Cav2, Sephs2, Ctdspl, Zbtb33, KIAA0754, Chst11, Ube2z,
Ntrk2, Sdhb, Fbxl12, Ubxn2b, Nell2, Slc10a7, Tspan11, Aurka, Lmf2, Adcy1, ZNF395, ZNF648, Hycc2, Dnah17, Vsir, Cd2ap, B3galt1, Acvr1, Usp43, Mknk2, Pfkp, Tmprss11b, Cbs, Hif1an, Aff2,
Ptprc, Ppm1h, Gpr26, Mxd1, Prkdc, Ypel1, Zfp664, Adcy9, Acvrl1, Spaca4, Kcnk10, Tll2, Klf9, Tgfbr1, Gmpr, Dhfr, Pds5a, Ccdc198, Cxcl12, Uck2, Gipr, Gpr6, Pfkfb2, Cdh22, Nsd2,
Cers3, Ppm1a, Iqce, Bcl9, Apaf1, SERPINB4, Stx1a, C2ORF68, C3ORF70, Dennd2d, Tgfbr3, Tspan5, Ammecr1l, Slc16a14, Mrrf, Usf3, Bcl11b, Zdhhc8, Pdhx, Gab1, PNLIPRP3, Pag1, Pappa, Slc6a4, Fam135b, Ift54,
Zmym4, Ube2w, Ifnlr1, Heg1, Vps9d1, Pmp2, C10ORF55, Pde1b, Ppp1r12b, Elk4, Vps26b, Npr2, Slc25a42, Sbf2, T, Rin2, Kif1c, Triap1, Rpgr, Spata13, Ptgr3, Ireb2, Syngr1, Ap1m2, Trim2,
Prelp, C22ORF39, Nox1, Svil, Ptp4a2, Rfx1, Fam43b, Cib1, Stimate, Ppil1, Vdr, Reep3, Hipk2, Mboat2, Ubxn10, Elavl1, Cyb5a, Fzd6, Shank2, Eri1, Slc2a8, Ksr1, PRR23B, Ssh1, Dapp1,
Srpra, Luzp2, Sec22c, Slc4a4, Pmaip1, Dmrta2, Map3k11, Fam193a, Angptl7, Gjb4, C2cd2, Wfikkn2, Peak1, Slco2a1, Ppil6, Ptpn22, Gna12, Necab1, Tram1, Kctd9, Snx18, Shb, Zic5, Col4a1, Prdm2,
Tbl1x, Rpl7, Ipo9, Plekhm3, Idh3g, Id2, Ush2a, Cds2, Rasal2, Laptm5, Ift140, Syce1, Atraid, Rps27l, Cxcr2, Cul9, Slc25a27, D630045J12Rik, Ccl22, Itgb1bp2, Smad5, Swap70, Golga7b, Mier1, Vapb,
Osbpl8, Phc3, Elovl5, Sptlc3, DCANP1, Rtl8b, Tlcd3a, Csnk1g3, Cd19, Faxc, Tubgcp3, Nod1, Celf5, Slc35f2, Gfpt2, Ppp2r5d, Cbx7, BCAS4, Mmp19, Map3k2, Paip2b, Vsx2, Dpt, Bivm, Neurl1a,
Hectd2, Pcdh7, Septin11, Kcnj11, Mylip, Rab11a, Cdc42ep3, Rap2b, Gria1, Smco3, Cldn15, Trpc7, Tmem67, Plxna1, Cradd, Dnal1, Itih6, Rbsn, Men1, Drc3, Cfap251, Ssr2, Qki, Wdhd1, Plec,
Ppp1r9a, Hus1, Srf, Celf2, Tcap, Ccny, Nsl1, Tas1r1, Chp2, Ptpn11, Tmem140, Npas3, Nuf2, Rbm38, Lias, Gpd1l, Rlim, Tnrc6c, Spred2, Smox, Zfp553, ZNF780A, Mmp14, Naa40, Mfap3l,
Rps8, Kmt2a, Tgfa, Dcun1d2, Mylk4, Itpr2, Igf1r, Gdnf, Ube2h, Arid1b, Ssbp3, Hkdc1, Homer1, Srrm4, Fam78a, St8sia1, Slc16a9, Twsg1, Klhdc10, Ppp6c, Cbx5, Zc3h12c, Cldn2, Apool, Ahdc1,
Ca2, Rrm2, Ddx54, Pdgfra, Cinp, Pygb, Tmem263, Gtpbp2, Mxra7, Socs4, Iglon5, Pitpnc1, Mgme1, Dmac2l, Lrrk1
